Organism: Mus musculus
Source: Gene Ontology annotations
Aspect: molecular function
Evidence codes: IBA biological aspect of ancestor; IDA direct assay; IEA electronic annotation; IMP mutant phenotype; ISO sequence orthology; ISS sequence or structural similarity

Genes annotated directly (7):
- Ccdc38 (coiled-coil domain containing 38): enables, IDA PMID:27278724
- Dnajc2 (DnaJ heat shock protein family (Hsp40) member C2): enables, ISS; IEA; ISO
- Jarid2 (jumonji and AT-rich interaction domain containing 2): enables, IMP PMID:27892467
- Rnf169 (ring finger protein 169): enables, IEA; ISO
- Trp53bp1 (transformation related protein 53 binding protein 1): enables, ISS; IEA; ISO
- Uimc1 (ubiquitin interaction motif containing 1): enables, IBA; ISO
- Usp15 (ubiquitin specific peptidase 15): enables, IEA; ISO

GO term: ubiquitin-modified histone reader activity
A histone reader that recognizes a histone bearing a ubiquinated lysine residue.
Identifier: GO:0061649
Synonyms: ubiquitin modification-dependent histone binding
Parent terms: is a ubiquitin-modified protein reader activity; is a histone reader activity
